Relations of Homo sapiens TSNAX-DISC1 in curated interaction databases, through Pathway Commons

TSNAX-DISC1 interacts with TRIM25 (BioGRID) [PMID 29117863].